# Synthesis of IPs in the ER lumen

Organism: Rattus norvegicus
Source: Reactome, Enrichment Map gene sets
Note: members projected from human orthologs

Genes (1):
Minpp1

Identifier: R-RNO-1855231.1
